Organism: Rattus norvegicus
Source: miEAA, GO Annotations indirect mature

microRNAs (3):
rno-miR-133b-3p, rno-miR-290, rno-miR-133a-3p

microRNA set: regulation of Wnt signaling pathway (GO:0030111)
